# ZNF852 (zinc finger protein 852)

Organism: Homo sapiens
Source: ChEA3 tissue library, colon
Content: genes co-expressed with the factor in samples of this tissue

Co-expressed genes (300):
RP11-449H3.3, PRPF40A, DCUN1D1, LIN7C, IFT74, FAM133B, CWF19L2, SLF1, ZNF148, PIBF1, CNOT10, ATP7A, GNL3L, TDRD3, USP45, WRN, VRK2, HSPA9, ZNF484, TSGA10, FRRS1, RBM34, SOCS4, CCDC18, ZRANB3,
RNF169, METTL15, ZNF572, TRNT1, MNAT1, ZNF451, ADAT1, FERRY3, TTC17, ARID4B, VPS50, HEATR1, CDKAL1, ZNF138, NAA35, RP11-578F21.1, MRPS10, ZNF277, PPIG, REST, PHIP, TTC21B, SRFBP1, ZNF721, LRIF1,
SCAPER, CCDC138, ATF2, TDP1, SFMBT1, NOL8, FIP1L1, PUM3, DUS4L, STX17, WDR70, PLRG1, CDK8, RBM41, SPICE1, PTPN4, MRPS30, ANKRD26, NOL11, SNAPC3, ZNF292, SAMD12, POLR3F, IPO11, NUP58,
TAF2, WAPL, NDC1, ZW10, ZNF417, CACUL1, CWC22, HEMK2, RPAP3, HDAC2, TBK1, KLHL28, TTLL5, GPATCH2L, ZNF510, MAGOHB, H4C8, PALB2, SUV39H2, CENPU, LZTFL1, METTL14, FOCAD, ZNF586, TTC5,
ESCO1, SYAP1, POT1, UBR3, POLE2, FAM76B, B3GALNT2, OSGEPL1, H4C5, AC096949.1, ARL14EP, SDAD1, THUMPD2, SMARCA5, ALKBH8, CEP152, CCDC112, HAUS2, ANAPC10, ERCC6, TDRKH, GTF2H2C, PRMT3, UBR1, RNF32,
SF3B1, SSX2IP, ZNF197, CDC37L1, MTF2, ZNF800, SUZ12, RPS6KC1, CEP57L1, SPTLC1, ZNF749, NEK11, LRRC40, MED23, ZNF654, E2F6, RAB33B, MYNN, ZUP1, ST7L, TCAIM, DYNC2I1, TIGD2, UTP23, UPF2,
DHX15, NAALADL2, CCNE2, SPRTN, OGFOD1, STAU2, NDUFV2, H2BC15, RP1-34B20.21, POLR3A, LARP4, SLX4IP, CHM, BLOC1S5, PEX3, GTPBP8, RIT1, RP11-315D16.2, ZNG1F, CCNT2, TCF12, HBS1L, CEP70, ERCC8, ATAD2B,
ZNF644, YES1, POLR2D, ZMYM1, RAD51B, PTRH2, ZNF860, CEP295, RLF, SLC39A10, GPHN, NDC80, ZNF473, ECD, GTPBP10, SPTY2D1, MIMS1, IFT80, NCR3LG1, PRR14L, FRA10AC1, ANKRD17, SWT1, FANCB, RABGAP1,
LSG1, SAAL1, XPA, KIAA1586, NSMCE2, ARMCX5, NAA16, NBEAL1, CEP290, RPL23AP82, ZNF77, ALKBH1, IMMP2L, OBI1, LARS1, LYPLAL1, CFAP36, ZNF507, TMX1, TBC1D31, DNAJC24, ATRX, INIP, AHI1, SART3,
ZNG1C, GPATCH2, CEP128, CCNT1, H3C8, TMEM243, MTR, ORC3, CDC73, MPHOSPH10, PMS1, ZNF407, FAM185A, TCERG1, CAMLG, AP4E1, FANCM, ERGIC2, GTF2E1, CPSF3, HP1BP3, ZBTB35, GLRX2, TRMT13, GRHL2,
WASHC4, TUBGCP5, BROX, ANKRD27, ATAD5, WBP4, RBM15, TRMT11, SVIP, DPP8, ZSCAN20, EEF1E1, FGFR1OP2, TMEM18, SLC10A5, INTS4, FNIP1, GLMN, BLZF1, THOC2, TENT2, PDCD10, PHF3, UCHL5, IFT46,
RABGEF1, MTREX, MTHFD1, BBS4, TRIM33, KPNA1, MTMR8, RP11-717K11.2, POMK, SAMD15, RNF216, DHX36, SACK1B, TMEM237, ZZZ3, ATAD2, CHCHD3, PEX1, RPL23AP7, GFM1, AQR, TBCK, AP1AR, G3BP1, HACL1
